Cell type: Splat_359, allen brain
Species: Homo sapiens
Database: Human Reference Atlas ASCT+B tables
Located in: midbrain (mesencephalon)
Organ: allen brain
References: Siletti, Kimberly et al. 2022. "Transcriptomic diversity of cell types across the adult human brain." bioRxiv. https://doi.org/10.1101/2022.10.12.511898; https://doi.org/10.1101/2022.10.12.511898

Gene markers (3):
- LEF1 (lymphoid enhancer binding factor 1)
- OTX2-AS1 (OTX2 antisense RNA 1)
- TFAP2B (transcription factor AP-2 beta)
